Organism: Homo sapiens
Source: ChEA3 tissue library, fibroblast
Content: genes co-expressed with the factor in samples of this tissue

Co-expressed genes (300):
MRPS5, PIWIL2, NDST4, ANKRD23, BNIP3P1, CD160, MAGEB3, KLHL32, ZNF580, TMED5, HBD, CTD-2014N11.1, SCAMP1, LRRC43, GVINP1, CATIP, SSX7, ERVMER34-1, RPL9P28, SLC4A1APP1, RP11-257K9.8, RGR, FAM216B, DNAJC27, CD28,
FRMD4B, RP11-627K11.1, SLC1A6, PKD2L2, METTL15, SEMA5A, AC093698.1, ESYT3, ZNF530, NUCLEOLINP1, GPX6, BCRP2, ACSL6, EIF5P1, RIC3, TTPA, DNAH2, HNRNPA1P3, GLRA3, PCYOX1, RP11-44F14.1, GSDMB, RNF222, RPL7AP10, AC004129.9,
HSPE1P27, KLHL42, BCAS3, RPL35P5, GSDMC, ACSM3, NEK2, MTND1P10, CTD-2290C23.2, ZRSR2, AC019109.1, CSK, SV2C, AC012454.4, DMKN, PLIN5, TF, NDUFV1, PTAR1, PRKAR2B, UBE2L5, KRABD5, DELEC1, MTCO1P2, RP5-1198O20.5,
BRCC3, VWC2, DDX19A, FAM27D1, TSPAN10, NCMAP, MLXIPL, RPUSD2, MPIG6B, TXNRD2, CNDP1, HTN3, UGT1A7, GPR141, NCKAP1L, SULT2B1, SNAPC5, PTPN23, NOTCH4, RPL24P2, SLC24A4, ZNF440, ZNHIT3, CTB-167G5.6, DDX25,
SLCO2B1, RHOH, DNASE1L3, ZNF665, MTCO1P25, ELMO1, MS4A7, RPL15P3, AC098614.2, AGMAT, FAM180B, RP11-266L9.1, FCAR, ABCA13, CFAP300, GTF2IRD2, SLC4A1AP, TCERG1L, TUSC3, RP11-33O4.2, CEACAM1, RP11-12A20.7, PCGF1, SPIB, CDIN1,
FUT2, RP5-1000K24.2, HLA-DOA, VENTXP4, ODCP, OTUD7B, NIPBL, PTGR1, ZFR2, H4C16, B3GNT6, ZNF383, METTL17, NPAP1, GPR137C, NUGGC, NIFKP4, ZYG11B, RP11-294O2.1, CD6, CLBA1, ACKR2, CRTAM, PIGR, MARCKSL1P2,
GOLIM4, TTI2, SHF, IAPP, ZNF713, TBCCD1, RP5-961K14.2, RP11-254G11.1, CCL16, H4C1, DRC8, OTOA, ANKRD30B, DND1, CYP4F11, ZNF781, MYH7B, ODR4, EFCAB12, ARGFXP1, FAM133DP, RPS6KA5, ZNF91, SULT1C2, AJM1,
RPL10P3, POMT2, SLC15A4, ODAD1, CFAP92, H2BC3, NOVA2, CRX, NPHP1, GPATCH8, CEACAM19, SLC6A11, FAM227A, CIBAR1P2, TLR7, TDRD12, CYP27C1, AC005281.1, NLRC3, PABPC1P11, SLC28A2, HEMK1, LRRN2, CLEC3A, OR51E2,
GOLGA8R, RIMS2, FAM86B3P, CATSPERG, PLA2G2C, LAIR1, RPS6P20, U91328.2, ZNF3, ZNF623, TYW2, IGHVII-20-3, TMEM120B, GIMAP1, ZNF793, ST8SIA1, RELA, PPP5D1P, RP11-382D8.5, E2F3P2, H4C13, RPSA2, RP11-570L14.1, MAP3K15, SLC26A8,
ACSF2, FBXO9, STK32A, PEX26, TNR, DYNC2LI1, FAM153B, ATG10, CWC25, HELB, ZNF835, CD200, RNF7, H2AC7, CXCR2, H2AC12, GNG4, ARL11, ISCA1, RP11-475C16.1, DUXAP7, TAF3, ABHD14A, ATG16L2, NECTIN4,
VAV1, RTCA, MATK, ZNF202, SLC17A7, ATP5PD, BRIX1, DNAL1, TMEM126B, YEATS2, DAGLB, XYLT2, SIAE, AC002429.5, SUN3, CLIC6, LGR6, KIAA0586, ZNF250, ITGAD, OSBPL10, HAMP, DACT3, ANKRD62, CHST6,
GSTO2, SOCS7, TUBD1, GPR4, PCDHGB8P, RP11-461G12.2, DAND5, OLA1P2, SLC8B1, EMC2, NMNAT1, N4BP2, SGK3, HS3ST2, MATCAP2, CTD-3088G3.8, DIABLO, PRAM1, SCLY, S1PR3, ZGLP1, BLTP3A, ADGRF1, FBXW10, TCF23

Transcription factor: ZNF774 (zinc finger protein 774)
